microRNA set: AAGUUGU
Species: Homo sapiens
Database: miEAA, miRBase Seed family mature

microRNAs (1):
hsa-miR-382-5p
